Organism: Homo sapiens
Source: miEAA, miRTarBase mature

microRNAs (27):
hsa-miR-509-3-5p, hsa-miR-514b-5p, hsa-miR-7153-3p, hsa-miR-509-5p, hsa-miR-6811-5p, hsa-miR-513c-5p, hsa-miR-524-5p, hsa-miR-4529-5p, hsa-miR-6807-3p, hsa-miR-4281, hsa-miR-4418, hsa-miR-3190-5p, hsa-miR-5587-5p, hsa-miR-6835-3p, hsa-miR-6807-5p, hsa-miR-520d-5p, hsa-miR-6511b-5p, hsa-miR-3176, hsa-miR-3187-3p, hsa-miR-3934-5p, hsa-miR-330-3p, hsa-miR-3665, hsa-miR-3922-3p, hsa-miR-217-5p, hsa-miR-6504-3p,
hsa-miR-657, hsa-miR-133a-3p

microRNA set: SFTPB
